Organism: Mus musculus
Source: Gene Ontology annotations
Aspect: molecular function
Evidence codes: IEA electronic annotation

Genes annotated directly (2):
- Uty (ubiquitously transcribed tetratricopeptide repeat containing, Y-linked): enables, IEA
- Kdm6a: enables, IEA

Further genes annotated to more specific terms (24):
- Riox2 (ribosomal oxygenase 2)
- Phf2 (PHD finger protein 2)
- Riox1 (ribosomal oxygenase 1)
- Kdm4b
- Jmjd6 (jumonji domain containing 6)
- Phf8 (PHD finger protein 8)
- Kdm5a
- Kdm4c
- Kdm8
- Kdm5b
- Kdm2a
- Kdm7a
- Kdm6b
- Kdm5d
- Kdm4d
- Hr
- Kdm5c
- Kdm3b
- Kdm1a
- Kdm2b
- Kdm3a
- Jmjd1c (jumonji domain containing 1C)
- Kdm1b
- Kdm4a

GO term: histone H3 demethylase activity
Catalysis of the removal of a methyl group from a modified lysine residue of the histone H3 protein. This is a dioxygenase reaction that is dependent on Fe(II) and 2-oxoglutarate.
Identifier: GO:0141052
Parent terms: is a histone demethylase activity
Child terms with annotated genes: histone H3K4 demethylase activity (8); histone H3K9 demethylase activity (12); histone H3R2 demethylase activity (1); histone H3K36 demethylase activity (11); histone H3K27me2/H3K27me3 demethylase activity (5); histone H3K56me2/H3K56me3 demethylase activity (1)
